Organism: Danio rerio
Source: Alliance of Genome Resources disease annotations
Evidence codes: IEA electronic annotation

Associated genes (9):
- mhc2d8.45b1 (major histocompatibility complex class II d8.45b1): implicated via orthology, IEA based on HLA-DQB1 (Hsa)
- mhc2daa (major histocompatibility complex class II DAA gene): implicated via orthology, IEA based on HLA-DQA1 (Hsa)
- mhc2dab (major histocompatibility complex class II DAB gene): implicated via orthology, IEA based on HLA-DQB1 (Hsa)
- mhc2dbb (major histocompatibility complex class II DBB gene): implicated via orthology, IEA based on HLA-DQB1 (Hsa)
- mhc2dcb (major histocompatibility complex class II DCB gene): implicated via orthology, IEA based on HLA-DQB1 (Hsa)
- mhc2dga (major histocompatibility complex class II DGA gene): implicated via orthology, IEA based on HLA-DQA1 (Hsa)
- mhc2dgb (major histocompatibility complex class II DGB gene): implicated via orthology, IEA based on HLA-DQB1 (Hsa)
- si:busm1-194e12.8 (si:busm1-194e12.8): implicated via orthology, IEA based on HLA-DQA1 (Hsa)
- zgc:123107 (zgc:123107): implicated via orthology, IEA based on HLA-DQA1 (Hsa)

Disease: rhinoscleroma
A primary bacterial infectious disease that involves the inflammation of mucosa lining the nasal cavity, pharynx, larynx, trachea and bronchi that is characterized by the formation of granulomas, dense induration of the tissues and nodular deformity caused by Klebsiella rhinoscleromatis.
Identifier: DOID:11336
Synonyms: nasal scleroma; nasal scleromas; rhinoscleromas
Parent terms: is a primary bacterial infectious disease; is a nose disease; is a Bacterial Skin Diseases; is a Klebsiella Infections; is a Respiratory Tract Infections
